cystitis
Homo sapiens, Harmonizome dataset DISEASES Text-mining Gene-Disease Association Evidence Scores

Set type: disease
Association: gene-disease associations from automated text-mining of biomedical literature
Measurement: association by text-mining

Genes (329):
NME1-NME2, NME2, TAC1, NGF, P2RX3, TSPO, TRPV1, CKAP4, HBEGF, FZD8, P2RX2, UPK2, TACR1, UPK1A, UPK3A, CASK, PPIG, SERPINA2, FOS, ZDHHC2, CYCS, NPS, SPRR2G, PTGS2, P2RX1,
KNG1, IL6, EQTN, PTPRCAP, KRT20, CALCA, NPHS1, CRH, HRH1, GAL, TJP1, P3H4, LAMTOR3, CD34, CMA1, IL1B, TNF, ADCYAP1, SYNRG, BNC1, MSRB2, HLA-DQB2, NCAM2, GBP5, MIF,
TOP1, KLK3, KRT37, TP53, FKBP1C, TLR4, XPOT, MUC1, TRPA1, UBD, REG3A, MSRB3, POLR3G, CD79A, RNASE3, TACR2, RPL10, PTGER1, UMOD, RDH11, KRT7, BDNF, NLRC4, AASDHPPT, LRP4,
OXR1, PTGFR, MT1B, IL11, CNR2, TRPV4, HAVCR2, IFI30, GJC1, ALB, SMARCC2, MYSM1, FOSB, PTGS1, ANO2, ALDH3A1, UPK1B, CGN, OCLN, SOD2, HTR7, CRP, HSF4, MN1, ALG10,
MARCKSL1, GBP2, GSPT1, PSIP1, TYMP, PENK, HRH2, SPAG11A, VIPR1, GAP43, ASIC1, GSTM5, NOS3, BDKRB1, CDH1, NOS2, SERPINB4, SPAG11B, CRHR2, PTGER4, STK24, GSTA1, CLTB, WTIP, TICAM2,
CATSPER1, MPO, KLK4, OR5K1, MT1F, CXCL8, SIVA1, ZNF224, CXCR1, LCN2, NGFR, CDX2, HLA-A, PPAN-P2RY11, P2RY11, IFI44L, PAX1, MKNK1, GSTA3, GSTA2, FGF7, GSTA4, GZMK, IL17RB, LAMP1,
MT1X, MT1E, PLA2G6, HSF2, CXCR3, ALDH1A1, IL1A, CCL2, AKAP17A, PIN1, CD4, RRM2, PDE4A, NTF4, B2M, MCRIP2, TNFAIP2, KITLG, CCR2, NTRK1, TMPRSS13, GPX5, KLRG1, TNFSF14, TRPM3,
GPX4, MEMO1, ICAM1, EFEMP2, CAT, ENTPD2, NFKB1, TRPV3, KDM6B, NOS1, GPX1, SLC18A3, CHGA, TRPC4, GJA1, PIDD1, OSGEP, GIPC1, AFM, TGFB1, JUN, HLA-C, MT1A, UCN3, HBP1,
ADRB2, EIF4G2, FN1, GBP1, MT1G, CD6, ZNF135, NXN, EOMES, BCKDHA, GSAP, HMGA2, MEOX2, DECR1, COIL, LGALS7B, TRPV2, ORM1, CXCL1, UCN, F2RL1, ITGA1, STK26, NPY, PDYN,
TAGLN, P2RX7, CXCL9, EIF2AK3, RENBP, THBD, PER1, F7, NRP2, GPANK1, CRHR1, HTRA1, FBXL20, SCN9A, LGALS7, NTS, TES, SIM2, CARD9, CLCN6, HMBS, MUC7, FSCN1, ACP3, PRIMA1,
SYP, MUC2, MUC5B, MUC6, AMACR, PCNA, GRHL1, SH3BP5, GATA3, HRAS, CXCL11, PGR, CXCL10, FBL, FCER1A, CS, FBLL1, FGFR3, IGF2R, LTA, KDR, IFNA21, IFNA17, KLK1, CRAT,
ALK, KRT19, OGG1, P2RY2, BCAN, CNTF, AKR1C2, SUFU, HM13, HVCN1, ATM, EGR3, CDKN2A, EYA1, SDC1, ELP1, ITIH4, KCNA4, IRF6, CYSLTR1, DCN, HRH4, IRGM, GAST, HLA-E,
NKX2-5, NCAM1, ENO2, SNAP23, CNN1, TIMP3, ADA, FGR, FGF10, CSN3, PNPLA2, LHCGR, NSF, OR10R2, ATP12A, ATP4A, NOVA2, TFF2, KCNJ10, BCL2, IL13, CYP2C8, BAX, IGFBP3, NLE1,
MIXL1, HBA1, G6PC1, KCNJ2
